# cellular response to morphine

Organism: Homo sapiens
Source: miEAA, miRPathDB GO Biological process mature

microRNAs (1):
hsa-miR-96-5p
